Disease: Speech Disorders
Species: Homo sapiens
Database: DisGeNET, curated associations
UMLS: C0037822
Class: Disease or Syndrome

Associated genes (4):
- GRIN2A (glutamate ionotropic receptor NMDA type subunit 2A): score 0.31; CTD; 1 papers
- HK1 (hexokinase 1): score 0.30; GENOMICS_ENGLAND; 1 papers
- TTPA (alpha tocopherol transfer protein): score 0.30; CTD; 1 papers
- MFSD2A (MFSD2 lysolipid transporter A, lysophospholipid): score 0.30; CTD; 1 papers
